Organism: Schizosaccharomyces pombe
Source: PomBase single-locus phenotype annotations

Genes whose perturbation gives this phenotype (70):
- cbp7 (protein Cbp7): cbp7delta (deletion, cell growth assay) PMID:37859837
- ade9 (trifunctional formate-tetrahydrofolate ligase/methenyltetrahydrofolate cyclohydrolase/methylenetetrahydrofolate dehydrogenase): ade9delta (deletion, cell growth assay) PMID:37859837
- qcr2 (ubiquinol-cytochrome-c reductase complex core protein Qcr2): qcr2delta (deletion, cell growth assay) PMID:37859837
- tom70 (TOM complex subunit Tom70): tom70delta (deletion, cell growth assay) PMID:37859837
- atp14 (F1-ATPase subunit H): atp14delta (deletion, cell growth assay) PMID:37859837
- sds23 (protein sds23): sds23delta (deletion, cell growth assay) PMID:25411338
- dml1 (GTPase dml1): dml1delta (deletion, cell growth assay) PMID:37859837
- ppr6 (PPR-repeat protein ppr6): ppr6delta (deletion, cell growth assay) PMID:37859837
- tsf1 (translation elongation factor EF-Ts Tsf1): tsf1delta (deletion, cell growth assay) PMID:37859837
- cox19 (Cu chaperone): cox19delta (deletion, cell growth assay) PMID:37859837
- rpm2 (ATP-dependent RNA helicase Rpm2): rpm2delta (deletion, cell growth assay) PMID:37859837
- mrh5 (RNA helicase): mrh5delta (deletion, cell growth assay) PMID:37859837
- ssp1 (calcium/calmodulin-dependent (CaMKK) protein kinase Ssp1): ssp1-837 (partial_amino_acid_deletion, Not assayed or wild type, cell growth assay) PMID:25411338
- bcs1 (iron-sulfur protein assembly ATPase): bcs1delta (deletion, cell growth assay) PMID:37859837
- cox4 (cytochrome c oxidase subunit IV): cox4delta (deletion, cell growth assay) PMID:37859837
- idp1 (isocitrate dehydrogenase Idp1): idp1delta (deletion, cell growth assay) PMID:37859837
- ppt1 (para-hydroxybenzoate--polyprenyltransferase Ppt1): ppt1delta (deletion, cell growth assay) PMID:37859837
- coq5 (C-methytransferase): coq5delta (deletion, cell growth assay) PMID:37859837
- mdh1 (malate dehydrogenase): mdh1delta (deletion, cell growth assay) PMID:37859837
- leu5 (coenzyme A transporter): leu5delta (deletion, cell growth assay) PMID:37859837
- qcr9 (ubiquinol--cytochrome-c reductase subunit 9): qcr9delta (deletion, cell growth assay) PMID:37859837
- sdh1 (succinate dehydrogenase Sdh1): sdh1delta (deletion, cell growth assay) PMID:37859837
- shy1 (cytochrome c oxidase assembly protein Shy1): shy1delta (deletion, cell growth assay) PMID:37859837
- sod2 (manganese superoxide dismutase): sod2delta (deletion, cell growth assay) PMID:37859837
- idh2 (isocitrate dehydrogenase (NAD(+)) Idh2): idh2delta (deletion, cell growth assay) PMID:37859837
- tor1 (TORC2 serine/threonine protein kinase Tor1): tor1delta (deletion, cell growth assay) PMID:25411338
- atp11 (F1-ATPase chaperone Atp11): atp11delta (deletion, cell growth assay) PMID:37859837
- mmd1 (deoxyhypusine hydroxylase): mmd1delta (deletion, cell growth assay) PMID:37859837
- mrpl39 (mitochondrial ribosomal protein subunit bL33m): mrpl39delta (deletion, cell growth assay) PMID:37859837
- mss116 (ATP-dependent RNA helicase Mss116): mss116delta (deletion, cell growth assay) PMID:37859837
- kgd1 (alpha-ketoglutarate dehydrogenase): kgd1delta (deletion, cell growth assay) PMID:37859837
- coq9 (ubiquinone biosynthesis protein Coq9): coq9delta (deletion, cell growth assay) PMID:37859837
- ndi1 (NADH dehydrogenase): ndi1delta (deletion, cell growth assay) PMID:37859837
- mrpl1 (mitochondrial 54S ribosomal protein uL1m): mrpl1delta (deletion, cell growth assay) PMID:37859837
- coq10 (ubiquinone-binding protein Coq10): coq10delta (deletion, cell growth assay) PMID:37859837
- ppr1 (PPR repeat-containing protein Ppr1): ppr1delta (deletion, cell growth assay) PMID:37859837
- ppr7 (PPR repeat-containing protein Ppr7): ppr7delta (deletion, cell growth assay) PMID:37859837
- trx2 (thioredoxin Trx2): trx2delta (deletion, cell growth assay) PMID:37859837
- coq8 (protein kinase COQ8): coq8delta (deletion, cell growth assay) PMID:37859837
- gld1 (glycerol dehydrogenase Gld1): gld1delta (deletion, cell growth assay) PMID:37859837
- mrp4 (mitochondrial 37S ribosomal protein uS2m): mrp4-77 (amino_acid_mutation, Not assayed or wild type, cell growth assay) PMID:33823662
- ips1 (GIDA family tRNA uridine 5-carboxymethylaminomethyl modification enzyme): ips1delta (deletion, cell growth assay) PMID:37859837
- coq6 (monooxygenase Coq6): coq6delta (deletion, cell growth assay) PMID:37859837
- dps1 (decaprenyl diphosphate synthase subunit Dps1): dps1delta (deletion, cell growth assay) PMID:37859837
- pdb1 (pyruvate dehydrogenase e1 component beta subunit Pdb1): pdb1delta (deletion, cell growth assay) PMID:37859837
- coq3 (hexaprenyldihydroxybenzoate methyltransferase Coq3): coq3delta (deletion, cell growth assay) PMID:37859837
- mug178 (mitochondrial 37S ribosomal protein bS1m): mug178delta (deletion, cell growth assay) PMID:37859837
- rpm1 (3' ssRNA-specific 3'-to-5' exonuclease): rpm1delta (deletion, cell growth assay) PMID:37859837
- cbp8 (protein Cbp8): cbp8delta (deletion, cell growth assay) PMID:37859837
- rip1 (ubiquinol--cytochrome-c reductase catalytic subunit Rip1): rip1delta (deletion, cell growth assay) PMID:37859837
- tim18 (TIM22 inner membrane protein import complex and succinate dehydrogenase (SDH) anchor subunit Tim18): sdh4delta (deletion, cell growth assay) PMID:37859837
- coq7 (ubiquinone biosynthesis protein Coq7): coq7delta (deletion, cell growth assay) PMID:37859837
- sco1 (copper chaperone Sco1): sco1delta (deletion, cell growth assay) PMID:37859837
- ght5 (plasma membrane high-affinity glucose/fructose:proton symporter Ght5): ght5delta (deletion, cell growth assay) PMID:25411338
- atp23 (peptidase Atp23): atp23delta (deletion, cell growth assay) PMID:37859837
- mgr2 (protein Mgr2): mgr2delta (deletion, cell growth assay) PMID:37859837
- SPOM_SPBC12C2.01C (uncharacterized protein): SPBC12C2.01cdelta (deletion, cell growth assay) PMID:37859837
- mug129 (protein mug129): mug129delta (deletion, cell growth assay) PMID:37859837
- atp2 (F1F0 ATP synthase subunit beta): atp2delta (deletion, cell growth assay) PMID:37859837
- mrf1 (peptide chain release factor): mrf1delta (deletion, cell growth assay) PMID:37859837
- ppr2 (PPR repeat-containing protein Ppr2): ppr2delta (deletion, cell growth assay) PMID:37859837
- atp10 (F1-F0 ATPase assembly protein): atp10delta (deletion, cell growth assay) PMID:37859837
- cys11 (cysteine synthase): cys11delta (deletion, cell growth assay) PMID:37859837
- tsp0 (tspO-like protein): tsp0delta (deletion, cell growth assay) PMID:37859837
- sdh3 (succinate dehydrogenase cytochrome B subunit): sdh3delta (deletion, cell growth assay) PMID:37859837
- lcl3 (mitochondrial nuclease Lcl3, implicated in DNA repair): lcl3delta (deletion, cell growth assay) PMID:37859837
- hem25 (glycine transporter Hem25): hem25delta (deletion, cell growth assay) PMID:37859837
- coq4 (ubiquinone biosynthesis protein Coq4): coq4delta (deletion, cell growth assay) PMID:37859837
- mmp2 (endopeptidase catalytic subunit): mmp2delta (deletion, cell growth assay) PMID:37859837
- rrf1 (translation termination factor Rrf1): rrf1delta (deletion, cell growth assay) PMID:37859837

Phenotype: decreased vegetative cell population growth on low glucose
A vegetative cell population phenotype in which cell growth is decreased relative to normal in a medium containing low glucose. This term refers to situations where glucose is below 0.2%.
Identifier: FYPO:0008128
Parent terms: is a decreased vegetative cell population growth
